# oxymetazoline

Organism: Homo sapiens
Source: DSigDB
Evidence: ChEMBL activity

Targets (3):
- ADRA2A (adrenoceptor alpha 2A)
- CYP2D6 (cytochrome P450 family 2 subfamily D member 6 (gene/pseudogene)): AC50 12589.2 nM; Potency 39.8 nM; Potency 3981.1 nM; AC50 3981.07 nM
- CYP3A4 (cytochrome P450 family 3 subfamily A member 4): AC50 15848.9 nM; Potency 15848.9 nM
